Organism: Homo sapiens
Source: Enrichr library Rare Diseases AutoRIF ARCHS4 Predictions
Set type: genes associated with a disease
Resource: https://amp.pharm.mssm.edu/geneshot/

Genes (200):
ABCE1, ACTR2, ACTR3, ADAR, AMD1, ANKRD28, ARHGAP11A, ASS1P12, ATP11B, BCL2, BLK, BTF3, BZW1, CAPRIN1, CARD11, CARMIL2, CBX3, CCT6A, CD44, CDK2, CDK6, CDV3, CLINT1, CLTC, CRTAM,
CSDE1, DDX18, DDX21, DHX15, DHX37, DHX9, DKC1, EEF1A1, EIF1AX, EIF3A, EIF3B, EIF3E, EIF4B, EIF4G1, ESYT2, ETF1, ETS1, FAM107B, FAM120A, FAM91A1, FAS, FBXO41, FCRLA, FNBP1, FTSJ3,
G3BP1, G3BP2, GARS1, GATAD2A, GEMIN4, GNA13, GPATCH4, HEATR1, HNRNPA2B1, HNRNPA3, HNRNPD, HNRNPF, HNRNPM, HNRNPU, HNRNPUL1, HSP90AB1, HSPA8, HSPA9, HSPD1, IARS1, ICE1, IKZF1, ILF3, IMPDH2, INCENP,
IPO7, IRF4, JADE2, KCNAB2, KCNQ5, KDM2A, KRR1, LARP1, LDHB, LMNB1, LRPPRC, LRRC8C, LSM14A, MAP4K1, MCM3, MCM4, MEX3C, MOB1A, MRPL3, MSN, MTDH, MTHFD2, MTMR1, MYB, MYBBP1A,
NAA50, NARS1, NBN, NOC3L, NOL6, NOLC1, NOP14, NOP2, NR3C1, NSUN2, NUCLEOLIN, NUFIP2, NUP153, NUP210, NUP58, OSBPL3, P2RY10, P2RY8, PABPC1, PAX5, PDCD11, PDS5A, PES1, PMAIP1, PPAN,
PPP1CC, PPP1R16B, PPP3R1, PPP4R3A, PPP6R1, PPRC1, PPTC7, PRDM2, PTBP3, PTK2B, PTP4A2, PTPN11, PUS7, RBM12, RBM3, RCC1, RCC2, RFWD3, RHOA, RNF169, RP11-488L18.4, RP11-798K23.5, RPL12, RPS6, RRAS2,
RRP1B, RRS1, RSL1D1, SERBP1, SF1, SFPQ, SLC38A1, SLC7A1, SPCS3, SRP72, SRSF1, SRSF2, STK26, STK4, STT3B, SUZ12, SYNCRIP, TAF4B, TASOR2, TATDN2, TCF20, TFAM, TFDP1, TGFBRAP1, TMPO,
TOPBP1, TPT1, TRAPPC10, TSR1, U2AF2, UBP1, UBTF, UHMK1, USP36, USP7, UTP14A, UTP18, UTP20, WAPL, WDR3, WDR36, WDR43, WDR82, XPOT, XRCC5, XRCC6, YWHAB, YWHAG, ZDHHC20, ZFP91

Gene list: Chromosome 11q trisomy
